# Folic Acid Deficiency

Organism: Homo sapiens
Source: Harmonizome dataset HuGE Navigator Gene-Phenotype Associations
Set type: phenotype
Association: gene-phenotype associations by automated GWAS curation
Measurement: genetic association by text-mining

Genes (32):
- KRAS (KRas proto-oncogene, GTPase)
- TYMS (thymidylate synthetase)
- CLYBL (citramalyl-CoA lyase)
- MMACHC (metabolism of cobalamin associated C)
- TCN2 (transcobalamin 2)
- ABCD4 (ATP binding cassette subfamily D member 4)
- FUT6 (fucosyltransferase 6)
- CUBN (cubilin)
- PEMT (phosphatidylethanolamine N-methyltransferase)
- SHMT1 (serine hydroxymethyltransferase 1)
- MTR (5-methyltetrahydrofolate-homocysteine methyltransferase)
- FOLR3 (folate receptor gamma)
- GGH (gamma-glutamyl hydrolase)
- BHMT (betaine--homocysteine S-methyltransferase)
- SLC19A1 (solute carrier family 19 member 1)
- CD320 (CD320 molecule)
- MMUT (methylmalonyl-CoA mutase)
- MTHFD1 (methylenetetrahydrofolate dehydrogenase, cyclohydrolase and formyltetrahydrofolate synthetase 1)
- MTHFR (methylenetetrahydrofolate reductase)
- COMT (catechol-O-methyltransferase)
- TAS2R39 (taste 2 receptor member 39)
- FPGS (folylpolyglutamate synthase)
- SLC46A1 (solute carrier family 46 member 1)
- MMAA (metabolism of cobalamin associated A)
- RFC1 (replication factor C subunit 1)
- FOLH1 (folate hydrolase 1)
- GNMT (glycine N-methyltransferase)
- PTGS2 (prostaglandin-endoperoxide synthase 2)
- CBS (cystathionine beta-synthase)
- DHFR (dihydrofolate reductase)
- MTRR (5-methyltetrahydrofolate-homocysteine methyltransferase reductase)
- TCN1 (transcobalamin 1)
